GO term: thyroid-stimulating hormone receptor activity
Species: Xenopus tropicalis
Database: Gene Ontology annotations
Description: Combining with thyroid-stimulating hormone to initiate a change in cell activity.
Identifier: GO:0004996
Synonyms: thyroid stimulating hormone receptor activity; thyrotropin receptor; TSH receptor activity
Parent terms: is a G protein-coupled receptor activity; is a protein-hormone receptor activity
Aspect: molecular function
Evidence codes: IBA biological aspect of ancestor; IEA electronic annotation

Genes annotated directly (1):
- tshr (thyroid stimulating hormone receptor): enables, IEA; IBA
